regulation of ATPase-coupled calcium transmembrane transporter activity
Rattus norvegicus, Gene Ontology annotations

Any process that modulates the frequency, rate or extent of an ATPase-coupled calcium transmembrane transporter activity.

Identifier: GO:1901894
Synonyms: regulation of ATP phosphohydrolase (Ca2+-transporting); regulation of Ca(2+)-transporting ATPase activity; regulation of Ca2+-pumping ATPase activity; regulation of Ca2+-transporting ATPase activity; regulation of calcium transporting ATPase activity; regulation of calcium-transporting ATPase activity
Parent terms: is a regulation of transmembrane transporter activity; is a regulation of ATP-dependent activity
Child terms with annotated genes: negative regulation of ATPase-coupled calcium transmembrane transporter activity (2); positive regulation of ATPase-coupled calcium transmembrane transporter activity (1)
Aspect: biological process
Evidence codes: ISS sequence or structural similarity

Genes annotated directly (1):
- Sln (sarcolipin): involved in, ISS

Further genes annotated to more specific terms (2):
Pln, Atp2a1
